Organism: Bos taurus
Source: Gene Ontology annotations
Aspect: cellular component
Evidence codes: EXP inferred from experiment; IBA biological aspect of ancestor; IDA direct assay; IEA electronic annotation; ISS sequence or structural similarity

Genes annotated directly (19):
- CAV1 (caveolin 1): located in, IDA (part of sperm) PMID:28833817; ISS; IEA
- FYN (FYN proto-oncogene, Src family tyrosine kinase): colocalizes with, IEA | located in, IEA
- DLC1 (DLC1 Rho GTPase activating protein): is active in, IBA
- AHNAK (AHNAK nucleoprotein): colocalizes with, IEA
- SMPD1 (sphingomyelin phosphodiesterase 1): located in, IDA PMID:18772496
- SRC (SRC proto-oncogene, non-receptor tyrosine kinase): located in, IDA (part of sperm) PMID:28833817
- ATP1A4 (ATPase Na+/K+ transporting subunit alpha 4): located in, IDA (part of sperm) PMID:28833817
- NFAM1 (NFAT activating protein with ITAM motif 1): is active in, IBA
- FAS (Fas cell surface death receptor): is active in, IBA | located in, ISS; IEA
- ADCY1 (adenylate cyclase 1): located in, EXP PMID:19029295; IEA
- CYBB (cytochrome b-245 beta chain): located in, IDA PMID:21926345
- S100A10 (S100 calcium binding protein A10): colocalizes with, IEA
- CD14 (CD14 molecule): is active in, IBA | located in, ISS; IEA
- PRNP (prion protein): is active in, IBA | colocalizes with, ISS
- ATP1A1 (ATPase Na+/K+ transporting subunit alpha 1): located in, IDA (part of sperm) PMID:28833817
- PAG1: is active in, IBA | located in, IEA
- TNFRSF1A (TNF receptor superfamily member 1A): located in, IEA | is active in, IBA
- LAMP1: located in, IDA PMID:18772496
- PPT1 (palmitoyl-protein thioesterase 1): located in, IEA; ISS; ISS PMID:8895569

Genes annotated directly: located in, IEA (78):
- ABCA1 (ATP binding cassette subfamily A member 1)
- ABCB4 (ATP binding cassette subfamily B member 4)
- ADAM17 (ADAM metallopeptidase domain 17)
- ADCY8 (adenylate cyclase 8)
- ADGRG1 (adhesion G protein-coupled receptor G1)
- ANGPT1 (angiopoietin 1)
- ARID3A (AT-rich interaction domain 3A)
- ARID3C (AT-rich interaction domain 3C)
- ATP2B4
- BTK (Bruton tyrosine kinase)
- CARD11 (caspase recruitment domain family member 11)
- CAV2 (caveolin 2)
- CAV3 (caveolin 3)
- CAVIN1 (caveolae associated protein 1)
- CAVIN2 (caveolae associated protein 2)
- CD4 (CD4 molecule)
- CLN3 (CLN3 lysosomal/endosomal transmembrane protein, battenin)
- CTSD (cathepsin D)
- DAG1 (dystroglycan 1)
- DLL1 (delta like canonical Notch ligand 1)
- DPP4 (dipeptidyl peptidase 4)
- EEIG1 (estrogen-induced osteoclastogenesis regulator 1)
- EFHD2 (EF-hand domain family member D2)
- EFNB1 (ephrin B1)
- EGFR (epidermal growth factor receptor)
- EPHB1 (EPH receptor B1)
- ERLIN2
- FYB2 (FYN binding protein 2)
- GLIPR1L1 (GLIPR1 like 1)
- GPM6B (glycoprotein M6B)
- GPRC5B (G protein-coupled receptor class C group 5 member B)
- HPSE (heparanase)
- JAK2 (Janus kinase 2)
- KCNA5 (potassium voltage-gated channel subfamily A member 5)
- KCNQ1 (potassium voltage-gated channel subfamily Q member 1)
- KDR (kinase insert domain receptor)
- LCK (LCK proto-oncogene, Src family tyrosine kinase)
- LOC518526 (CD36 molecule (thrombospondin receptor))
- LRP6 (LDL receptor related protein 6)
- LRRK2 (leucine rich repeat kinase 2)
- LYN (LYN proto-oncogene, Src family tyrosine kinase)
- MAG (myelin associated glycoprotein)
- MME
- NOS1 (nitric oxide synthase 1)
- NPC1 (NPC intracellular cholesterol transporter 1)
- NTSR1 (neurotensin receptor 1)
- OLR1 (oxidized low density lipoprotein receptor 1)
- ORAI1 (ORAI calcium release-activated calcium modulator 1)
- P2RX1 (purinergic receptor P2X 1)
- PGK1 (phosphoglycerate kinase 1)
- PIKFYVE (phosphoinositide kinase, FYVE-type zinc finger containing)
- PLCG2 (phospholipase C gamma 2)
- PLPP1 (phospholipid phosphatase 1)
- PODXL (podocalyxin like)
- PPP2R1B (protein phosphatase 2 scaffold subunit Abeta)
- PTPRC (protein tyrosine phosphatase receptor type C)
- RTN4R (reticulon 4 receptor)
- RTN4RL1 (reticulon 4 receptor like 1)
- RTN4RL2 (reticulon 4 receptor like 2)
- SDCBP (syndecan binding protein)
- SELE (selectin E)
- SERPINH1 (serpin family H member 1)
- SHH (sonic hedgehog signaling molecule)
- SLC1A1 (solute carrier family 1 member 1)
- SLC2A1 (solute carrier family 2 member 1)
- SLC2A4 (solute carrier family 2 member 4)
- SLC6A3 (solute carrier family 6 member 3)
- SLC9A1 (solute carrier family 9 member A1)
- SMURF2 (SMAD specific E3 ubiquitin protein ligase 2)
- STAC2 (SH3 and cysteine rich domain 2)
- STOML1 (stomatin like 1)
- SYNJ2 (synaptojanin 2)
- TAOK3 (TAO kinase 3)
- TGFBR2 (transforming growth factor beta receptor 2)
- THY1 (Thy-1 cell surface antigen)
- TNFRSF11A (TNF receptor superfamily member 11a)
- TNR (tenascin R)
- TRAF2 (TNF receptor associated factor 2)

Genes annotated directly: is active in, IEA (5):
- CD244 (CD244 molecule)
- CD44 (CD44 molecule)
- CHP1 (calcineurin like EF-hand protein 1)
- GP6 (glycoprotein VI platelet)
- IL6ST (interleukin 6 cytokine family signal transducer)

Genes annotated directly: located in, IEA; ISS (9):
- TPP1 (tripeptidyl peptidase 1)
- TLR6 (toll like receptor 6)
- FAIM2 (Fas apoptotic inhibitory molecule 2)
- TLR2 (toll like receptor 2)
- PECAM1 (platelet and endothelial cell adhesion molecule 1)
- AKAP5 (A-kinase anchoring protein 5)
- EMP2
- LAMTOR1 (late endosomal/lysosomal adaptor, MAPK and MTOR activator 1)
- ABCG2 (ATP binding cassette subfamily G member 2)

Genes annotated directly: located in, ISS; IEA (16):
BACE1, CD36, CD79A, CLIP3, FLOT1, IKBKB, ITGAL, ITGB2, PARK7, PLPP3, PPP2CA, S1PR1, SLC6A4, STOML2, TGFBR1, VDAC1

Genes annotated directly: located in, ISS (4):
- HYAL2 (hyaluronidase 2)
- GPC1 (glypican 1)
- CXADR (CXADR Ig-like cell adhesion molecule)
- SULF1 (sulfatase 1)

Further genes annotated to more specific terms (51):
- ADD2 (adducin 2)
- ADRA1A (adrenoceptor alpha 1A)
- ADRA1B (adrenoceptor alpha 1B)
- ASAH2 (N-acylsphingosine amidohydrolase 2)
- BMPR2 (bone morphogenetic protein receptor type 2)
- CALHM1 (calcium homeostasis modulator 1)
- CAVIN3 (caveolae associated protein 3)
- CAVIN4 (caveolae associated protein 4)
- CD177 (CD177 molecule)
- CDH1 (cadherin 1)
- CDH15 (cadherin 15)
- ENTPD1 (ectonucleoside triphosphate diphosphohydrolase 1)
- F2R (coagulation factor II thrombin receptor)
- FLOT2 (flotillin 2)
- FXYD1 (FXYD domain containing ion transport regulator 1)
- HCK (HCK proto-oncogene, Src family tyrosine kinase)
- HDAC6 (histone deacetylase 6)
- HTR2A (5-hydroxytryptamine receptor 2A)
- IRS1 (insulin receptor substrate 1)
- ITGAM (integrin subunit alpha M)
- KCNMA1 (potassium calcium-activated channel subfamily M alpha 1)
- KIF18A (kinesin family member 18A)
- LCP2 (lymphocyte cytosolic protein 2)
- LDLR (low density lipoprotein receptor)
- LIPE (lipase E, hormone sensitive type)
- LRP8 (LDL receptor related protein 8)
- LYPD4 (LY6/PLAUR domain containing 4)
- MAPK1 (mitogen-activated protein kinase 1)
- MAPK3 (mitogen-activated protein kinase 3)
- MS4A1
- NEU3 (neuraminidase 3)
- NOS3 (nitric oxide synthase 3)
- PLPP2 (phospholipid phosphatase 2)
- POPDC1 (popeye domain cAMP effector 1)
- PRKACA (protein kinase cAMP-activated catalytic subunit alpha)
- PRKAR1A (protein kinase cAMP-dependent type I regulatory subunit alpha)
- PRKAR2A (protein kinase cAMP-dependent type II regulatory subunit alpha)
- PRTN3 (proteinase 3)
- PTCH1 (patched 1)
- PTGIS (prostaglandin I2 synthase)
- RECK (reversion inducing cysteine rich protein with kazal motifs)
- SCARB1 (scavenger receptor class B member 1)
- SCN5A (sodium voltage-gated channel alpha subunit 5)
- SKAP1 (src kinase associated phosphoprotein 1)
- SLC8A1 (solute carrier family 8 member A1)
- SMO (smoothened, frizzled class receptor)
- STIM1 (stromal interaction molecule 1)
- STX4 (syntaxin 4)
- TFPI (tissue factor pathway inhibitor)
- TRABD2B (TraB domain containing 2B)
- VAMP2

GO term: membrane raft
Any of the small (10-200 nm), heterogeneous, highly dynamic, sterol- and sphingolipid-enriched membrane domains that compartmentalize cellular processes. Small rafts can sometimes be stabilized to form larger platforms through protein-protein and protein-lipid interactions.
Identifier: GO:0045121
Synonyms: lipid raft
Parent terms: is a membrane microdomain
Child terms with annotated genes: plasma membrane raft (71)
